Gene list: cdkl3
Organism: Homo sapiens
Source: Harmonizome dataset GeneRIF Biological Term Annotations
Set type: biological term
Association: gene-biological term associations from literature-supported statements describing functions of genes
Measurement: association by literature curation
cyclin-dependent kinase-like 3. The protein encoded by this gene is a member of cyclin-dependent protein kinase (CDK) family. CDK family members are highly similar to the gene products of Saccharomyces cerevisiae cdc28, and Schizosaccharomyces pombe cdc2, and are known to be important regulators of cell cycle progression. This gene was identified as a gene absent in leukemic patients with chromosome 5q deletion. This loss may be an important determinant of dysmyelopoiesis. Alternative splicing results in multiple transcript variants encoding different isoforms. [provided by RefSeq, Jul 2008] (NCBI Entrez Gene Database, 51265)

Genes (2):
COX15, CDKL3
